GO term: regulation of cytoplasmic stress granule assembly
Species: Sus scrofa
Database: Gene Ontology annotations
Description: Any process that modulates the rate, frequency or extent of cytoplasmic stress granule assembly, the aggregation, arrangement and bonding together of proteins and RNA molecules to form a cytoplasmic stress granule.
Identifier: GO:0062028
Parent terms: is a regulation of organelle assembly
Regulates: regulates cytoplasmic stress granule assembly
Child terms with annotated genes: positive regulation of cytoplasmic stress granule assembly (1); negative regulation of cytoplasmic stress granule assembly (2)
Aspect: biological process
Evidence codes: IEA electronic annotation

Genes annotated directly (3):
- PRKAA1 (protein kinase AMP-activated catalytic subunit alpha 1): involved in, IEA
- PRKAA2 (protein kinase AMP-activated catalytic subunit alpha 2): involved in, IEA
- IGF2BP1 (insulin like growth factor 2 mRNA binding protein 1): involved in, IEA

Further genes annotated to more specific terms (3):
- CAPRIN1 (cell cycle associated protein 1)
- STYXL1 (serine/threonine/tyrosine interacting like 1)
- USP10 (ubiquitin specific peptidase 10)
